resistance to chemicals: increased (paracetamol)
Saccharomyces cerevisiae S288C, Saccharomyces Genome Database phenotype annotations

Parent terms: is a resistance to chemicals: increased

Genes whose perturbation gives this phenotype (14):
- OTU1 (ubiquitin-specific protease OTU1): null, classical genetics PMID:29258884
- UBP10 (ubiquitin-specific protease UBP10): null, classical genetics PMID:29258884
- UBP6 (ubiquitin-specific protease UBP6): null, classical genetics PMID:29258884
- UBP2 (ubiquitin-specific protease UBP2): null, classical genetics PMID:29258884
- DOA1 (Doa1p): null, classical genetics PMID:29258884
- TAT1 (amino acid transporter TAT1): overexpression, classical genetics PMID:29978260
- UBP1 (ubiquitin-specific protease UBP1): null, classical genetics PMID:29258884
- OTU2 (deubiquitinase OTU2): null, classical genetics PMID:29258884
- MMS2 (E2 ubiquitin-conjugating protein MMS2): null, classical genetics PMID:29258884
- UBP15 (ubiquitin-specific protease UBP15): null, classical genetics PMID:29258884
- UBP14 (ubiquitin-specific protease UBP14): null, classical genetics PMID:29258884
- UBI4 (ubiquitin): null, classical genetics PMID:29258884
- TAT2 (aromatic amino acid transmembrane transporter TAT2): overexpression, classical genetics PMID:29978260
- DOA4 (ubiquitin-specific protease DOA4): null, classical genetics PMID:29258884
